autosomal recessive nonsyndromic deafness 109
Caenorhabditis elegans, Alliance of Genome Resources disease annotations

An autosomal recessive nonsyndromic deafness characterized by bilateral congenital severe to profound sensorineural hearing loss and vestibular dysplasia without balance or movement issues that has material basis in homozygous or compound heterozygous mutation in the ESRP1 gene on chromosome 8q22.1.

Identifier: DOID:0111639
Synonyms: autosomal recessive deafness-109; DFNB109; ESRP1-related condition; HEARING LOSS, AUTOSOMAL RECESSIVE 109
Parent terms: is a autosomal recessive nonsyndromic deafness
Evidence codes: IEA electronic annotation

Associated genes (1):
- sym-2 (RNA-binding protein sym-2;RRM domain-containing protein): implicated via orthology, IEA based on ESRP1 (Hsa)
